HOXA10
Homo sapiens, Harmonizome dataset Pathway Commons Protein-Protein Interactions

homeobox A10. In vertebrates, the genes encoding the class of transcription factors called homeobox genes are found in clusters named A, B, C, and D on four separate chromosomes. Expression of these proteins is spatially and temporally regulated during embryonic development. This gene is part of the A cluster on chromosome 7 and encodes a DNA-binding transcription factor that may regulate gene expression, morphogenesis, and differentiation. More specifically, it may function in fertility, embryo viability, and regulation of hematopoietic lineage commitment. Alternatively spliced transcript variants have been described. Read-through transcription also exists between this gene and the downstream homeobox A9 (HOXA9) gene. [provided by RefSeq, Mar 2011] (NCBI Entrez Gene Database, 3206)

Link: http://www.ncbi.nlm.nih.gov/gene/3206
Set type: interacting protein
Association: protein-protein associations from low-throughput or high-throughput protein-protein interaction data
Measurement: association by data aggregation

Genes (325):
PBX2, MAP7D1, ARID5B, SERPINH1, BPTF, RPP30, BRD10, PDS5B, INSM1, ADAMTS20, LCN12, LOX, ZBTB18, PPA2, ZBTB40, SUCLG1, TEX2, PFDN2, EHHADH, RPS21, CNOT11, SMC6, IL1B, PBX1, C4A,
YAF2, SMARCA5, PREX2, RBM10, PRG4, LIMS1, LUZP1, SNRPD2, CREBBP, ALPK3, MAP3K7, PCBP2, MED12L, TNPO1, KIF20B, GPR158, AP4B1, MYO1D, AIFM2, FN1, ELFN1, SIPA1L3, TRRAP, PLOD2, FRMPD4,
DIP2B, FZR1, PSMA3, DYNLRB1, CNOT4, FAM117B, BRWD1, ARG1, NFIL3, DUSP15, ZNF586, MAP3K1, RPS16, PTPN6, LGALS1, RUNX2, CNTN5, CDC42EP1, CFAP91, SGO2, TRABD2A, MRGBP, TUBB6, WIPF1, RPRD2,
PRKAR1B, CDK5RAP2, POLG, PRR11, CSF1, FLNA, MRTFA, ATP5PO, AGPAT1, TBL2, UBTF, PPP2R3B, FERMT3, RRM1, TRPM1, CENPV, PKM, CLSTN1, ACTC1, RIMS2, ZNF703, MAGEB10, CALD1, BICRA, FAF2,
MATN4, PLA2G4A, PSMD2, CFL1, FANCM, MTRF1, EPC1, USP48, RAD50, GABRR1, POLR3A, MCF2L2, CALCOCO2, RPS27L, NCOR2, TRAP1, RAG1, MCTP2, SDHA, FASTKD1, GEMIN5, RPL26L1, UBA52, RALGAPA1, MAP1A,
MUC3A, ZZEF1, CTBP1, H1-1, RRP1B, OPHN1, HOXB5, SQOR, PHF20, CEP170, PPIP5K2, DPM1, FRMD6, ETV6, CDC26, EP400, ERP44, CKAP4, CACNA1G, HSD17B4, KIF12, GFPT1, ADNP, HCFC2, EXOSC1,
SLC25A10, SNAPC1, PTBP1, KANK2, RBFOX2, NPC1L1, MYC, ABCA1, ABCA9, XKRX, CCM2L, NOMO2, SHANK2, HADHB, MAST4, PSMC1, TNS2, PITX2, HNRNPC, DACT1, NCOR1, CDV3, RAB11FIP5, SNRPF, ZNF354B,
ZNF106, MCM4, XYLT1, MIDEAS, KMT2A, ITGAL, IL16, KCNG3, DHX58, IGF2BP2, PLEKHH1, TMEM131L, MAGI1, CHAF1B, HSPB1, CYP2U1, SBNO2, BUB1, H2BC14, DNAJB12, TPP1, NRDC, USP10, DDX51, JUN,
RPS2, NPR1, PHF6, CTR9, TRAK1, CBFB, GTF3C4, PDHA2, PML, ST6GALNAC6, AHNAK2, SMYD4, PRRC2A, ETV3, AGK, CEP55, USP36, POP4, SHE, ZNF740, LRP1B, SACS, FZD10, RBM39, NUP98,
RUNX1, SPI1, H2AZ1, CPSF2, PGD, MYO18A, UBA1, SAMD9L, DIRAS2, COPS5, SDF4, H2AC4, ZC3H18, TENM2, FOXO1, SPATA31H1, MFHAS1, ARID4B, TPH1, DNAH8, MAX, GSK3B, SNX19, TNR, ARFGAP1,
QPCTL, TUBA4A, TNFRSF18, LGALS7B, DDX47, TXN, PTPN11, ABCB1, MRPL14, HIRA, LBX2, ABRA, OBSCN, ZNF541, MUC5AC, H3-3A, AHNAK, KARS1, TAF2, PADI2, CSMD2, ATP5F1C, AJAP1, BAHCC1, KALRN,
TUFM, NPTX2, OTUD4, TDG, ATM, FOSL2, PALD1, DYNC1LI1, KIAA0319, DDX24, NAV3, CAVIN3, GMNN, ATP6V1D, ZFHX3, SMTN, ACACB, TUBB3, SYNE1, HK1, RBFA, ZC3H7B, SEC11C, MEIS1, MAP3K5,
EMX1, SUCLG2, CROCC, DENND6B, EP300, SH3RF1, CYBA, WDFY3, CLEC11A, TMPRSS11A, FOXC2, ACACA, UQCRFS1, ERBIN, DENND3, SETX, ANLN, SIRT2, POLR3D, NAIP, PDLIM4, RFX7, MIB1, IMMT, KLF10
